APC:Cdc20 mediated degradation of cell cycle proteins prior to satisfation of the cell cycle checkpoint
Homo sapiens, miEAA, miRPathDB Reactome mature

microRNAs (10):
hsa-miR-615-3p, hsa-miR-92a-3p, hsa-miR-100-5p, hsa-miR-653-5p, hsa-miR-6730-5p, hsa-miR-651-3p, hsa-miR-324-5p, hsa-miR-331-3p, hsa-miR-186-5p, hsa-miR-488-3p
